Organism: Mus musculus
Source: MSigDB 2026.2.Mm, Mammalian Phenotype Ontology

Members (10):
Cav1 Ctsk Esr1 Esr2 P2ry13 Pcolce Siglec15 Socs2 Sost Tnfsf11

Gene set: MP_INCREASED_COMPACT_BONE_AREA
increase in the total amount of cross-sectional area of compact bone tissue
Exact source: MP:0010967
